Gene list: Nef-mediates down modulation of cell surface receptors by recruiting them to clathrin adapters
Species: Homo sapiens
Database: Harmonizome dataset Reactome Pathways
Link: http://www.reactome.org/PathwayBrowser/#/R-HSA-164938
Set type: pathway
Association: protein-pathway associations from curated pathways
Measurement: association by literature curation

Genes (21):
AP1B1, AP1G1, AP1M1, AP1M2, AP1S1, AP1S2, AP1S3, AP2A1, AP2A2, AP2B1, AP2M1, AP2S1, ARF1, ATP6V1H, B2M, CD28, CD4, CD8B, HLA-A, LCK, PACS1
